# NONMMUG015983

Organism: Mus musculus
Source: miEAA, NPInter precursor

microRNAs (2):
mmu-mir-23a, mmu-mir-23b
